# diacylglycerol-dependent serine/threonine kinase activity

Organism: Aspergillus nidulans FGSC A4
Source: Gene Ontology annotations
Aspect: molecular function
Evidence codes: IEA electronic annotation; IMP mutant phenotype

Catalysis of the reaction: ATP + a protein = ADP + a phosphoprotein. This reaction requires diacylglycerol.

Genes annotated directly (1):
- pkcA (protein kinase C pkcA): enables, IMP PMID:17986778; IMP PMID:21091509; IEA

Identifier: GO:0004697
Synonyms: diacylglycerol-activated phospholipid-dependent PKC activity; diacylglycerol-activated phospholipid-dependent protein kinase C activity; PKC activity
Parent terms: is a protein serine/threonine kinase activity
